Organism: Homo sapiens
Source: Harmonizome dataset DepMap CRISPR Gene Dependency
Set type: cell line
Association: gene-cell line associations by sensitivity of cell line to gene knockdown
Measurement: relative cell proliferation

Genes (161):
TTC34, USP49, PANK4, ACTRT2, PLCH2, ARHGEF16, KIF6, TNFRSF14, CYRIB, ACAP2, MMEL1, PRICKLE4, ETS1, FRS3, DLK2, TOMM6, ASB2, ACSM2A, LRCH4, POLH, PCDHB12, EPB41L2, TREML2, NSD1, ATOX1,
MNMIP1, BRME1, ZNF490, TRAK1, LCE1D, MYL6, ID2, RXRA, JHY, MFRP, DNAJC21, LRRC32, PTK7, ACSM5, NUP37, RAB35, LRP5, RGL3, CXCR5, ABCC10, GRIK3, KRT15, RHBDL2, KLHL3, EEF1E1,
STK40, YIPF3, ZNF318, ABCG4, MSH5, MDH1, MYD88, PLPPR2, KANK2, GPRIN3, SMAGP, C6orf132, NT5C3B, ZCCHC7, RSPH9, CCDC159, ZNF213, TNS3, SERPINA5, GLO1, IFNA17, OR10H1, C2orf80, CEP350, DOCK6,
SOX9, PCM1, LCOR, LRFN1, ZNF3, ARHGAP32, LRFN2, MACF1, FOXP4, DENND4C, TCF7L2, KCNJ1, TPPP, PCNT, TAF11, BEND5, CDV3, SLC7A1, DAXX, RSU1, TEAD1, THBS2, IRF1, EPHA10, ARHGAP23,
TDG, ETFBKMT, OSCP1, GLMN, TJAP1, CYP21A2, NFATC2IP, SYNE3, WDR89, DET1, SET, TDP2, TSC22D3, ATP7A, KDELR2, TAT, ANP32B, ZNF619, TRPA1, ANGPTL8, CCND3, NOMO2, LEMD2, CRIP3, B4GALNT2,
CAPRIN2, MOGAT2, TNXB, CTNNB1, CREBBP, FLII, GAS2L3, HEATR3, TBC1D2, HIVEP2, RYR3, FZD5, OR13D1, FTO, CEP43, THAP9, ALPI, HOXA2, RAB8A, TENT4B, KLF10, ZMYND8, EVA1B, LRRC73, CDC42EP4,
ARHGAP26, SCMH1, COLEC12, HSPA1L, IBSP, CEP44, ATXN2L, SLC22A7, HIVEP3, HEYL, DEPDC1

Gene set: YAPC
cell line derived from Pancreatic Carcinoma Metastasis (Cell Model Passports, SIDM00411)
Link: https://depmap.org/portal/cell_line/ACH-000332
